Organism: Homo sapiens
Source: ChEA3 tissue library, innate immunity
Content: genes co-expressed with the factor in samples of this tissue

Co-expressed genes (300):
AP006285.1 AP006285.2 ZNF829 ZNF442 EFCAB5 TMC7 CRX ONECUT3 NOS1 KIF6 PLPP2 NEK5 C2orf81 ZNF440 SLC16A4 SPATA6L ZNF850 ZNF788P C6orf132 PPP1R13L EFCAB12 PRR19 ZNF665 TRAPPC3L GCM1
ANKRD36BP2 POLN RP11-111M22.2 SLFN12L TCF23 FAM221A YAF2 GCNT3 PKD1L2 TAF8 LRRC2 PDE11A ZNF716 CYP3A5 ALG14 DAND5 RHD STPG1 FBXO48 NPFFR1 C12orf60 HERC2P8 HERC2P5 IQANK1 MYCBPAP
HTN1 MTO1 AP002962.1 PDE4C CCT6B C4orf36 STMND1 SIM2 PGBD4 KCNV1 ASPA SLC3A1 RP1-296G17.3 GRAMD4P3 C8orf34 MCF2L2 RP11-15G8.1 ELAPOR1 MEIOC ZNF383 RASEF SPIRE2 ZNF844 PCDH11Y FUT1
ZNF826P SACK1F AARD CFAP69 ZNF429 ANKS4B SPINK9 CCDC158 USHBP1 ZNF426 OPRD1 ZNF774 ZNF765 KLRD1 ZNF345 EFCAB11 CATSPERG RBFOX3 DENND2C METTL8 PCDHA9 ZNF835 FHDC1 SLC35A3 TSPAN10
CTD-2026D20.3 ZBTB8A ACSBG1 ALG11 SLC15A1 ZNF562 TMPRSS4 LYRM7 FBXO15 CCDC144CP ZNF493 METTL6 CYP1A2 KIR3DX1 CCDC122 PCDH11X OTUD6A GPLD1 PTCHD1 LYPD5 FAM228B KCNE4 ASB3 SCLY MANSC1
CYP4F8 SLC25A16 ZNF396 CIMIP5 TRIML2 LIN52 TRIM73 GSTO2 CTC-281F24.3 CA5A CCNB3P1 OR4A14P DNASE1 ZNF483 RP11-749H20.3 DEPDC4 EPPIN ABO ZNF431 ZBTB8B PCDHGA6 ZNF490 CYB5R5 GSDMB PGM5P2
ZNF546 ZDHHC15 CFAP97D1 GABPB2 RAD51D DNAH2 KCNB1 TMEM212 AC008686.1 MRPS17P1 NXNL2 ZNF891 GGT6 TRPV3 Z97634.3 CYP46A1 APELA TPRXL MGAT4C C5orf63 LCN15 SLC28A2 TSSC2 CNOT7 NUGGC
ZNF527 EFCAB6 DNAJC22 YWHAQP5 RAD54L2 HYKK CHRNB4 ZNF506 TRIM72 CEP76 CTD-2521M24.4 RP11-307A17.2 SKINT1L WTIP SLC1A6 RP5-1000K24.2 CCDC27 SAG C6orf141 GTF2IRD2 VSIG10 AFG2A RNFT2 LCLAT1 CCL16
ANKRD30B HINFP DNAH9 DMAC2L MYLK3 CFAP92 PKP2 FOXL2NB EFCAB3 CTD-2547L16.3 TAC4 APOBEC3D HSD17B13 MGA ABHD1 HNRNPA1P54 CEACAM22P MINAR2 POTEC FAM153B ZNF674 RPS6KA5 ZNF19 TMEM213 CFAP221
MMS22L TMC2 ACSL6 RP5-1198O20.5 AKR1B15 SCAND2P CDKL5 INMT TOGARAM2 STK31 ZBTB25 ZNF7 WDPCP SULT1B1 CTC-543D15.1 ZNF70 CFAP107 HSD17B2 LCTL ZNF26 ADAM32 KCNJ14 FBXL18 PCDHB1 BCL2L15
SLC25A45 MYO15A SLC27A5 CEP41 RP11-526A4.1 ZNF791 CHST6 PROM2 AGBL4 EXPH5 LIPH AL023875.1 SLC9A4 CNDP1 GALR1 GDA XRCC2 ZNF568 PRSS27 GADL1 ZNF669 SLC52A1 OR7D2 ZNF519 CRPPA
ADIPOQ PUS7L IZUMO1 CCDC169 MLANA NPIPB4 MTRFR MARVELD2 CNR2 ZNF83 SEPTIN7P2 GYG2P1 A2ML1 LRRC74B BTNL9 NANOG RBM22P2 PCDHGA8 TFAP4 GREB1 ZNF157 PRDM5 MARCKSL1P2 RIC3 CFAP74

Transcription factor: ZNF486 (zinc finger protein 486)
